Organism: Caenorhabditis elegans
Source: WormEnrichr library Coexpression Predicted GO Biological Process 2018
Set type: genes predicted for the term from their co-expression with genes already linked to it

Genes (92):
- zif-1 (Zinc finger-interacting factor 1)
- puf-8 (PUM-HD domain-containing protein)
- K12D12.5 (RNase H domain-containing protein)
- mre-11 (Double-strand break repair protein mre-11)
- dvc-1 (DNA-dependent metalloprotease dvc-1)
- glp-1 (glp-1/Notch intracellular domain)
- cyb-2.2 (Cyclin N-terminal domain-containing protein)
- gtf-2H3 (General transcription factor IIH subunit 3)
- hop-1 (Presenilin hop-1)
- him-3 (HORMA domain-containing protein)
- F52C6.3 (Ubiquitin-like domain-containing protein)
- abi-1 (SH3 domain-containing protein)
- mut-7 (Exonuclease mut-7)
- coh-3 (Rad21/Rec8-like protein C-terminal eukaryotic domain-containing protein)
- T12C9.7 (CYCLIN domain-containing protein;Cyclin-like domain-containing protein)
- ima-1 (Importin subunit alpha-1)
- air-1 (Aurora kinase)
- tbp-1 (TATA-box-binding protein)
- htp-2 (HORMA domain-containing protein)
- rde-3 (PAP-associated domain-containing protein)
- htp-1 (HORMA domain-containing protein)
- ooc-3 (Chloride channel CLIC-like protein 1)
- F52B5.2 (Protein kinase domain-containing protein)
- marc-3 (E3 ubiquitin-protein ligase marc-3)
- xpc-1 (XPC (Xeroderma Pigmentosum group C) DNA repair gene homolog)
- cec-10 (Chromo domain-containing protein)
- ZK973.1 (S1 motif domain-containing protein)
- asfl-1 (putative histone chaperone asf-1-like protein)
- fem-2 (Protein phosphatase fem-2)
- inx-22 (Innexin)
- daf-18 (Phosphatidylinositol 3,4,5-trisphosphate 3-phosphatase and dual-specificity protein phosphatase daf-18)
- htp-3 (HORMA domain-containing protein)
- inx-14 (Innexin-14)
- rpn-3 (26S proteasome non-ATPase regulatory subunit 3)
- cpb-3 (Cytoplasmic polyadenylation element-binding protein 3)
- hmg-12 (High mobility group protein hmg-12)
- puf-5 (Pumilio domain-containing protein 5)
- chl-1 (ATP-dependent DNA helicase chl-1)
- daz-1 (DAZ protein 1)
- cas-2 (C-CAP/cofactor C-like domain-containing protein)
- mex-6 (Zinc finger protein mex-6)
- ari-1.4 (Ariadne domain-containing protein;RBR-type E3 ubiquitin transferase)
- fem-3 (Sex-determination protein fem-3)
- ntl-2.2 (NOT2/NOT3/NOT5 C-terminal domain-containing protein)
- rec-8 (Meiotic recombination protein rec-8)
- snpc-1.2 (SNAPc (Small Nuclear RNA Activating Complex) homolog)
- him-6 (RecQ-like DNA helicase blm-1)
- nxf-2 (Nuclear RNA export factor 2)
- hcp-4 (HoloCentric chromosome binding Protein)
- atx-3 (Ataxin-3 homolog)
- rpn-7 (26S proteasome non-ATPase regulatory subunit 6)
- such-1 (Suppressor of spindle checkpoint defect 1)
- mex-5 (Zinc finger protein mex-5)
- gla-3 (C3H1-type domain-containing protein)
- oma-2 (CCCH-type zinc finger protein oma-2)
- zwl-1 (Protein zwilch homolog)
- plk-2 (Serine/threonine-protein kinase plk-2)
- msh-5 (MutS protein homolog 5)
- rga-3 (Rho-GAP domain-containing protein)
- exo-1 (Exonuclease 1)
- nos-1 (Nanos-type domain-containing protein)
- klp-19 (Kinesin-like protein klp-19)
- wee-1.3 (Membrane-associated tyrosine- and threonine-specific cdc2-inhibitory kinase wee-1.3)
- xpf-1 (DNA repair endonuclease XPF)
- msh-6 (DNA mismatch repair protein)
- tdpt-1 (5'-tyrosyl-DNA phosphodiesterase)
- rcor-1 (REST corepressor rcor-1)
- nse-4 (Non-structural maintenance of chromosomes element 4)
- puf-6 (Pumilio domain-containing protein 6)
- nfx-1 (Transcriptional repressor NF-X1 homolog)
- gld-3 (Defective in germ line development protein 3)
- egg-4 (Inactive protein-tyrosine phosphatase egg-4)
- cyb-2.1 (G2/mitotic-specific cyclin-B)
- tdc-1 (Tyrosine decarboxylase)
- cdc-25.1 (M-phase inducer phosphatase cdc-25.1)
- ztf-8 (C2H2-type domain-containing protein)
- sun-1 (Sun domain-containing protein 1)
- nyn-2 (Zc3h12a-like Ribonuclease NYN domain-containing protein)
- orc-1 (Origin recognition complex subunit 1)
- rtel-1 (Regulator of telomere elongation helicase 1 homolog)
- swah-1 (ANK_REP_REGION domain-containing protein)
- rnp-8 (RRM domain-containing protein)
- pgm-3 (Phosphoacetylglucosamine mutase)
- sep-1 (Separin homolog sep-1)
- dna-2 (DNA replication ATP-dependent helicase/nuclease DNA2)
- rad-51 (DNA repair protein RAD51 homolog)
- exo-3 (DNA-(apurinic or apyrimidinic site) endonuclease;exodeoxyribonuclease III)
- zipt-7.1 (Zinc transporter zipt-7.1)
- ima-2 (Importin subunit alpha-2)
- spn-4 (RRM domain-containing protein)
- pie-1 (Pharynx and intestine in excess protein 1)
- nse-1 (Phorbol-ester/DAG-type domain-containing protein)

Gene set: synaptonemal complex assembly (GO:0007130)
